GO term: DNA topoisomerase III-beta-TDRD3 complex
Species: Dictyostelium discoideum
Database: Gene Ontology annotations
Description: A protein complex that has DNA topoisomerase type I and RNA topoisomerase activities.
Identifier: GO:0140225
Synonyms: Top3-beta-TDRD3 complex
Parent terms: is a protein-containing complex
Aspect: cellular component
Evidence codes: IBA biological aspect of ancestor

Genes annotated directly (1):
- DDB_G0284153 (hypothetical protein): part of, IBA
